# congenital myasthenic syndrome 1A

Organism: Xenopus tropicalis
Source: Alliance of Genome Resources disease annotations
Evidence codes: IEA electronic annotation

A congenital myasthenic syndrome characterized by predominantly autosomal dominant inheritance of defects in postsynaptic neuromuscular junctions and early-onset progressive muscle weakness that has material basis in mutation in the CHRNA1 gene on chromosome 2q.

Associated genes (2):
- chrna1 (cholinergic receptor, nicotinic alpha 1): implicated via orthology, IEA based on CHRNA1 (Hsa)
- cast (calpastatin): implicated via orthology, IEA based on CAST (Hsa)

Identifier: DOID:0110663
Synonyms: CMS1A; congenital myasthenic syndrome 1A, slow-channel; congenital myasthenic syndrome, postsynaptic slow-channel
Parent terms: is a autosomal dominant disease; is a congenital myasthenic syndrome
